Organism: Homo sapiens
Source: Harmonizome dataset DISEASES Text-mining Gene-Disease Association Evidence Scores
Set type: disease
Association: gene-disease associations from automated text-mining of biomedical literature
Measurement: association by text-mining

Genes (146):
DNAAF4, KIAA0319, DCDC2, ROBO1, MRPL19, GCFC2, KIAA0319L, TDP2, ZNF280D, DOCK4, DIP2A, ARL17A, ARL17B, SLITRK2, ELP1, FMR1NB, KAAG1, SLC47A2, ACOT13, ATP2C2, DCDC1, CNTNAP2, FOXP2, PLA2G4B, FMR1-AS1,
CMIP, NTAN1, LRRC37A3, LRRC37A, CNTNAP5, NEGR1, DCX, PAPOLG, NODAL, SEMA4F, NEUROD6, TMOD2, DGKI, CXXC5, KANSL1, GTF2I, DRD4, LRRTM1, TCF12, TMOD3, MYO18B, PCSK6, PLCB2, DRD5, ACADS,
TMOD4, SLC2A3, MYO5B, ADGRL3, NEDD4L, A1CF, ARFGEF2, PDE7B, TK2, GNPTG, MC5R, MED12, DLX1, IMMP2L, NAGPA, DYM, NCOA2, PXDN, MSI2, RAP2A, OTX1, AUTS2, PRMT2, ROBO2, IMPACT,
SLC6A3, SEMA3C, NDE1, ASIC2, HTR1F, CDH4, BHLHE41, TIMELESS, DRD3, GNPTAB, BHLHE40, ABCA2, FTCD, COA8, KIF3A, ZNF804A, PCDH11X, ST13, SLC17A5, SPTBN1, METTL13, MRPL58, LSR, ADD2, DCLK1,
PCNT, NRP2, MYRF, AP1M2, AMFR, NRGN, UBIAD1, ADRA2A, GRIN2B, ASPM, AP2M1, EFEMP1, EEA1, GABARAP, MCPH1, BCL11A, PHB2, LPP, S100B, DSC3, ALDH5A1, ENPEP, FLNA, GABBR1, TCF4,
EPM2A, SORL1, SNRPN, GK, PROX1, CALB2, RTN4R, DRD2, RRM2, FMR1, CTTN, RHCE, ID2, MOG, CYP19A1, TCN2, SPTB, INA, NF1, KAT5, AFF2

Gene list: reading disorder
A learning disability involing difficulty reading resulting primarily from neurological factors which affect any part of the reading process. (Human Disease Ontology, DOID_13365)
